Organism: Homo sapiens
Source: Enrichr library GeDiPNet 2023
Set type: genes associated with a disease
Resource: http://gedipnet.bicnirrh.res.in/

Genes (18):
ADA2, DIPK1A, DRC9, EPO, RPL11, RPL15, RPL26, RPL27, RPL35A, RPL5, RPS10, RPS10-NUDT3, RPS17, RPS19, RPS26, RPS27, RPS29, RPS7

Gene list: Diamond-Blackfan Anemia
